nuclear polyadenylation-dependent CUT catabolic process
Mus musculus, Gene Ontology annotations

The chemical reactions and pathways occurring in the nucleus and resulting in the breakdown of a cryptic unstable transcript (CUT), initiated by the enzymatic addition of a sequence of adenylyl residues (polyadenylation) at the 3' end the target CUT.

Identifier: GO:0071039
Parent terms: is a nuclear RNA surveillance; is a CUT catabolic process
Aspect: biological process
Evidence codes: IBA biological aspect of ancestor

Genes annotated directly (2):
- Zcchc7 (zinc finger, CCHC domain containing 7): involved in, IBA
- Exosc10 (exosome component 10): involved in, IBA
